Set: cellular amide metabolic process
Species: Homo sapiens
Database: Harmonizome dataset GO Biological Process Annotations 2015
Description: The chemical reactions and pathways involving an amide, any derivative of an oxoacid in which an acidic hydroxy group has been replaced by an amino or substituted amino group, as carried out by individual cells. (Gene Ontology, GO_0043603)
Link: http://amigo.geneontology.org/amigo/term/GO:0043603
Set type: biological process

Genes (198):
ASMT, GSTT1, CTSZ, SEC11A, FURIN, GSTP1, SCG5, IDE, PCSK7, ASRGL1, BACE2, OPLAH, PAM, ARG2, ALLC, PCSK1, PCCA, NGF, MGST2, GLO1, URAD, GSTM4, ANPEP, PSEN2, PSEN1,
HLCS, CMA1, PNKD, UROC1, SEC11C, MTRR, SPCS2, PPCS, DPEP1, NCSTN, ADAMTS13, NAMPT, APEH, CPE, TAPBP, CPA3, NAPRT, PCSK1N, TSHB, CTSG, GSTA4, DNPEP, SLC25A2, XPNPEP1, SMPD1,
PCSK6, ARG1, TPP1, SPCS1, LHB, BDH2, SLC25A15, ECE1, NAGS, GSTM1, PC, SHMT1, MME, CORIN, GCLM, GGTLC2, GSTM2, ATIC, FOLH1, GSTM5, PCCB, ASPG, AANAT, ASNS, SMPDL3B,
GSTA1, SLC19A1, PIPOX, COASY, SMPD2, ENPP7, GGT1, NAT8B, CPQ, REN, CTSH, SMPDL3A, IDH1, PANK2, CLN5, AASDHPPT, G6PD, GSTK1, CPN1, ACACA, MCCC2, MTHFD2L, LTA4H, AGT, PCSK2,
STAT5A, ASS1, MTHFD2, ECE2, PANK1, ASL, ERO1B, FSHB, GCLC, FASN, CTNS, SPTLC1, NAT8, MTHFD1, ACACB, PPCDC, HAGH, GSTA5, DMD, AMDHD1, GSTA3, DHFR2, GART, GGT6, HTT,
NIT2, ALDH1L1, POMC, MTHFR, SLC25A32, SLC46A1, GSR, STAT5B, GLRX2, PCSK5, ASNSD1, ETHE1, GGCT, VNN2, ENPEP, MRPS26, CNDP2, CGA, PGLYRP2, UNC13A, ALDH5A1, PTGIS, ATP6AP2, BECN1, CARNS1,
SPCS3, SOD1, DHFR, GSTZ1, GCH1, CYP2C9, SAMD8, HAL, BTD, SOD2, SHMT2, SMPD3, THOP1, CPS1, GGTLC1, PTGS2, SLC5A6, GPX1, CAD, SLC25A16, SGMS1, GSTM3, GSS, GPX4, VNN1,
ACE, FOLR1, SPTLC2, FTCD, GGT7, MGST1, CEBPA, MMP7, ACE2, OTC, SGMS2, GSTA2, ALDH1L2, FPGS, CLN3, GGT5, PDZD11, SMPD4, MCCC1, GHR, BACE1, TYMS, MTHFD1L
